microRNA set: RPA1
Species: Homo sapiens
Database: miEAA, NPInter mature

microRNAs (18):
- hsa-miR-379-3p
- hsa-miR-339-5p
- hsa-miR-411-3p
- hsa-miR-500a-3p
- hsa-miR-452-3p
- hsa-miR-31-5p
- hsa-miR-206
- hsa-miR-542-3p
- hsa-miR-501-3p
- hsa-miR-936
- hsa-miR-495-3p
- hsa-miR-615-3p
- hsa-miR-613
- hsa-miR-150-3p
- hsa-miR-186-3p
- hsa-miR-330-3p
- hsa-miR-1-3p
- hsa-miR-4261
